Organism: Mus musculus
Source: miEAA, KEGG mature

microRNAs (169):
mmu-let-7b-5p, mmu-miR-103-3p, mmu-miR-105, mmu-miR-1192, mmu-miR-1195, mmu-miR-1199-5p, mmu-miR-124-3p, mmu-miR-1264-3p, mmu-miR-126a-3p, mmu-miR-129-5p, mmu-miR-130a-3p, mmu-miR-130b-3p, mmu-miR-136-5p, mmu-miR-139-5p, mmu-miR-141-3p, mmu-miR-144-3p, mmu-miR-148a-3p, mmu-miR-149-5p, mmu-miR-150-5p, mmu-miR-152-3p, mmu-miR-155-5p, mmu-miR-15a-5p, mmu-miR-17-5p, mmu-miR-181a-5p, mmu-miR-181b-5p,
mmu-miR-181c-5p, mmu-miR-181d-5p, mmu-miR-185-5p, mmu-miR-1896, mmu-miR-18a-5p, mmu-miR-1903, mmu-miR-190a-5p, mmu-miR-1946a, mmu-miR-1971, mmu-miR-1981-5p, mmu-miR-19a-3p, mmu-miR-19b-3p, mmu-miR-1a-3p, mmu-miR-1b-5p, mmu-miR-200a-3p, mmu-miR-203-3p, mmu-miR-205-5p, mmu-miR-208a-5p, mmu-miR-20a-5p, mmu-miR-210-3p, mmu-miR-212-5p, mmu-miR-214-3p, mmu-miR-216a-5p, mmu-miR-217-5p, mmu-miR-21a-5p,
mmu-miR-223-3p, mmu-miR-23a-3p, mmu-miR-23a-5p, mmu-miR-23b-3p, mmu-miR-24-3p, mmu-miR-26a-5p, mmu-miR-26b-5p, mmu-miR-290a-3p, mmu-miR-292a-3p, mmu-miR-297a-5p, mmu-miR-297b-3p, mmu-miR-298-5p, mmu-miR-301a-3p, mmu-miR-301b-3p, mmu-miR-3074-5p, mmu-miR-3075-5p, mmu-miR-3082-5p, mmu-miR-3086-3p, mmu-miR-3087-3p, mmu-miR-3089-5p, mmu-miR-3093-5p, mmu-miR-3095-5p, mmu-miR-3097-3p, mmu-miR-3097-5p, mmu-miR-30e-5p,
mmu-miR-3100-5p, mmu-miR-3110-5p, mmu-miR-324-3p, mmu-miR-329-3p, mmu-miR-335-3p, mmu-miR-338-3p, mmu-miR-340-5p, mmu-miR-344d-3p, mmu-miR-344e-3p, mmu-miR-344f-3p, mmu-miR-3470a, mmu-miR-3470b, mmu-miR-3473a, mmu-miR-34b-5p, mmu-miR-362-3p, mmu-miR-362-5p, mmu-miR-365-3p, mmu-miR-369-3p, mmu-miR-374b-5p, mmu-miR-376c-3p, mmu-miR-381-3p, mmu-miR-3962, mmu-miR-409-5p, mmu-miR-410-3p, mmu-miR-425-5p,
mmu-miR-450b-3p, mmu-miR-466a-3p, mmu-miR-466b-3p, mmu-miR-466c-3p, mmu-miR-466d-3p, mmu-miR-466d-5p, mmu-miR-466e-3p, mmu-miR-466f-3p, mmu-miR-466f-5p, mmu-miR-466h-5p, mmu-miR-466i-3p, mmu-miR-466i-5p, mmu-miR-466j, mmu-miR-466k, mmu-miR-466l-3p, mmu-miR-466l-5p, mmu-miR-466m-3p, mmu-miR-466m-5p, mmu-miR-466n-3p, mmu-miR-466o-3p, mmu-miR-466p-3p, mmu-miR-466q, mmu-miR-467a-5p, mmu-miR-467f, mmu-miR-467g,
mmu-miR-486a-5p, mmu-miR-494-3p, mmu-miR-495-3p, mmu-miR-499-5p, mmu-miR-500-3p, mmu-miR-501-3p, mmu-miR-5101, mmu-miR-5123, mmu-miR-5125, mmu-miR-5127, mmu-miR-5135, mmu-miR-539-3p, mmu-miR-541-5p, mmu-miR-568, mmu-miR-590-3p, mmu-miR-665-3p, mmu-miR-669b-5p, mmu-miR-669c-3p, mmu-miR-669f-3p, mmu-miR-669m-3p, mmu-miR-669m-5p, mmu-miR-669n, mmu-miR-673-3p, mmu-miR-687, mmu-miR-691,
mmu-miR-692, mmu-miR-696, mmu-miR-706, mmu-miR-709, mmu-miR-717, mmu-miR-721, mmu-miR-741-3p, mmu-miR-758-3p, mmu-miR-7a-1-3p, mmu-miR-7a-2-3p, mmu-miR-7b-5p, mmu-miR-871-5p, mmu-miR-873a-5p, mmu-miR-875-3p, mmu-miR-876-5p, mmu-miR-878-3p, mmu-miR-878-5p, mmu-miR-882, mmu-miR-9-5p

microRNA set: Phosphatidylinositol signaling system
